Organism: Rattus norvegicus
Source: Gene Ontology annotations
Aspect: molecular function
Evidence codes: IDA direct assay

Genes annotated directly (2):
- Cmpk1: enables, IDA PMID:192455
- Cmpk2: enables, IDA PMID:192455

GO term: dUMP kinase activity
Catalysis of the reaction: ATP + dUMP = ADP + dUDP.
Identifier: GO:0120136
Synonyms: ATP:dUMP phosphotransferase activity; deoxyuridine monophosphate kinase activity; dUMP-kinase activity
Parent terms: is a deoxynucleoside phosphate kinase activity, ATP as phosphate donor
